Organism: Mus musculus
Source: Gene Ontology annotations
Aspect: molecular function
Evidence codes: EXP inferred from experiment; IEA electronic annotation; ISO sequence orthology

Genes annotated directly (1):
- B4galnt2 (beta-1,4-N-acetyl-galactosaminyl transferase 2): enables, EXP PMID:7515051; IEA; ISO

GO term: N-acetylneuraminylgalactosylglucosylceramide beta-1,4-N-acetylgalactosaminyltransferase activity
Catalysis of the reaction: an N-acetyl-alpha-neuraminyl-(2->3)-beta-D-galactosyl derivative + UDP-N-acetyl-alpha-D-galactosamine = an N-acetyl-beta-D-galactosaminyl-(1->4)-[N-acetyl-alpha-neuraminyl-(2->3)]-beta-D-galactosyl derivative + UDP + H+.
Identifier: GO:0047233
Parent terms: is a acetylgalactosaminyltransferase activity
